GO term: polyamine catabolic process
Species: Macaca mulatta
Database: Gene Ontology annotations
Description: The chemical reactions and pathways resulting in the breakdown of polyamines, any organic compound containing two or more amino groups.
Identifier: GO:0006598
Synonyms: polyamine breakdown; polyamine catabolism; polyamine degradation
Parent terms: is a polyamine metabolic process; is a biogenic amine catabolic process
Child terms with annotated genes: putrescine catabolic process (2); spermidine catabolic process (1); spermine catabolic process (2)
Aspect: biological process
Evidence codes: IEA electronic annotation

Genes annotated directly (1):
- SMOX (spermine oxidase): involved in, IEA

Further genes annotated to more specific terms (2):
- MTG1 (mitochondrial ribosome associated GTPase 1)
- SAT1 (spermidine/spermine N1-acetyltransferase 1)
